Gene set: KHDRBS2-OT
Species: Homo sapiens
Database: Enrichr library lncHUB lncRNA Co-Expression
Set type: genes whose expression correlates most with the named gene across public RNA-seq samples
Resource: https://amp.pharm.mssm.edu/lnchub/

Genes (100):
ADIG, AFAP1L2, ATOH8, ATP8A1, B3GNT9, BEX2, BEX4, BMP8A, C16orf46, C16orf89, C22orf39, CACNA1I, CCDC85A, CIRBP, CLIC3, CNNM2, CPQ, CYRIA, DIO1, DIO2, DOCK3, DRC11, DUOX1, EBF4, ELMO1,
ENTREP1, EPM2AIP1, FAM167A, FOXE1, GAL3ST3, GLCCI1, GRIN2C, HHEX, HIRA, ID4, INAFM2, IPCEF1, IYD, KCNAB1, KCNIP3, KHDRBS2, KPNA5, LIPG, LMO3, LRRC2, MT1F, MTCH1, NKX2-1, NUDT3, OTOS,
PAX8, PBXIP1, PDE8B, PEBP1, PLPP3, PNMA8A, PNMA8B, PRTG, RCBTB1, RGS8, RIC3, RILPL1, RIOX2, RNF146, RSPH6A, RTN3, SELENOV, SEMA3D, SFTA3, SLC25A29, SLC26A4, SLC26A7, SLC4A5, SMAD9, SNRPN,
SNURF, SORBS2, ST6GAL2, STK33, STX12, STXBP5L, TBX22, TG, TMEM50B, TMT1A, TPO, TRMT9B, TSHR, TXNL1, USP20, USP54, UST, WSCD2, ZBTB4, ZMAT1, ZMAT4, ZNF135, ZNF540, ZNF804B, ZSCAN18
